GO term: P450-containing electron transport chain
Species: Nakaseomyces glabratus CBS 138
Database: Gene Ontology annotations
Description: A electron transport chain in which one or more electron carriers operate to transfer electrons from donors to a cytochrome P450 protein or domain. Electron carriers operating in this chain include FAD-containing flavoproteins or domains, FMN domains, ferredoxins and cytochrome b5. The reduced cytochrome P450 functions as the terminal oxidase and participates in a wide range of biochemical pathways.
Identifier: GO:0140647
Parent terms: is a electron transport chain
Aspect: biological process
Evidence codes: IEA electronic annotation

Genes annotated directly (1):
- CAGL0H00660g: acts upstream of or within, IEA
